# UMP biosynthetic process

Organism: Gallus gallus
Source: Gene Ontology annotations
Aspect: biological process
Evidence codes: IBA biological aspect of ancestor; IEA electronic annotation

The chemical reactions and pathways resulting in the formation of UMP, uridine monophosphate.

Genes annotated directly (3):
- UCKL1 (uridine-cytidine kinase 1 like 1): involved in, IEA
- LOC776992 (uridine-cytidine kinase-like 1-like): involved in, IEA
- UMPS (uridine monophosphate synthetase): involved in, IBA; IEA

Further genes annotated to more specific terms (5):
- UCK1 (uridine-cytidine kinase 1)
- UPP1 (uridine phosphorylase 1)
- CAD (carbamoyl-phosphate synthetase 2, aspartate transcarbamylase, and dihydroorotase)
- UCK2 (uridine-cytidine kinase 2)
- CDA (cytidine deaminase)

Identifier: GO:0006222
Synonyms: UMP anabolism; UMP biosynthesis; UMP formation; UMP synthesis
Parent terms: is a pyrimidine ribonucleoside monophosphate biosynthetic process; is a pyrimidine ribonucleotide biosynthetic process; is a UMP metabolic process
Child terms with annotated genes: 'de novo' UMP biosynthetic process (2); UMP salvage (4)
